Organism: Rattus norvegicus
Source: Gene Ontology annotations
Aspect: cellular component
Evidence codes: IBA biological aspect of ancestor; IDA direct assay; IEA electronic annotation; ISO sequence orthology; ISS sequence or structural similarity

Genes annotated directly (9):
- Myo1a (myosin IA): part of, ISS; ISO
- Espn (espin): part of, IDA PMID:8799813
- Pdlim4 (PDZ and LIM domain 4): part of, IBA; ISO
- Arpc3: part of, IDA PMID:10797548
- Bloc1s6 (biogenesis of lysosomal organelles complex 1 subunit 6): part of, IEA
- Specc1l (sperm antigen with calponin homology and coiled-coil domains 1-like): part of, IBA; ISO
- Arpc2: part of, IDA PMID:10797548
- Tmsb15b2 (thymosin beta 15B2): part of, IBA; ISO
- Dpysl3 (dihydropyrimidinase-like 3): part of, IDA PMID:16181627

Genes annotated directly: part of, ISO (12):
Actg1, Actg1l1, Apc2, Cd2ap, Dusp22, Jam3, Kptn, Map3k1, Myo1c, Myo1f, Myo6, Nckap1

Genes annotated directly: part of, IEA; ISO (4):
- Carmil1 (capping protein regulator and myosin 1 linker 1)
- Myo18b (myosin XVIIIb)
- Myo3a (myosin IIIA)
- Rac3 (Rac family small GTPase 3)

Genes annotated directly: part of, IBA (8):
Pdlim1 Pdlim2 Pdlim3 Pdlim5 Pdlim7 Prickle4 Specc1 Tmsb15a

GO term: filamentous actin
A two-stranded helical polymer of the protein actin.
Identifier: GO:0031941
Synonyms: F-actin
Parent terms: is a protein-containing complex; part of actin filament
